Organism: Gallus gallus
Source: Gene Ontology annotations
Aspect: molecular function
Evidence codes: IBA biological aspect of ancestor; IEA electronic annotation

Genes annotated directly (2):
- SLC25A17 (solute carrier family 25 member 17): enables, IBA; IEA
- SLC25A32 (solute carrier family 25 member 32): enables, IBA; IEA

GO term: FAD transmembrane transporter activity
Enables the directed movement of flavin-adenine dinucleotide (FAD) from one side of a membrane to the other. FAD forms the coenzyme of the prosthetic group of various flavoprotein oxidoreductase enzymes, in which it functions as an electron acceptor by being reversibly converted to its reduced form.
Identifier: GO:0015230
Synonyms: flavin adenine dinucleotide transmembrane transporter activity; flavin-adenine dinucleotide transmembrane transporter activity
Parent terms: is a nucleotide transmembrane transporter activity
